# positive regulation of neurotransmitter transport (GO:0051590)

Organism: Caenorhabditis elegans
Source: WormEnrichr library Coexpression Predicted GO Biological Process 2018
Set type: genes predicted for the term from their co-expression with genes already linked to it

Genes (200):
aat-5, abts-3, acr-12, acr-2, acy-1, acy-2, aex-3, amt-3, avr-14, B0198.3, bug-1, cab-1, cal-4, camt-1, cat-1, ccb-1, cccp-1, cdka-1, ceh-18, ceh-24, cha-1, che-12, cho-1, cka-2, ckr-2,
clip-1, cmk-1, cpna-4, cpna-5, cwp-5, daf-37, daf-5, dgk-1, dkf-2, dop-1, dop-2, dop-3, dop-5, dyc-1, dyn-1, eat-4, egl-10, egl-19, egl-2, egl-21, egl-3, egl-36, egl-47, egl-8, exc-7,
F10E7.9, F21D12.3, F54C9.7, flp-1, flp-12, flp-7, flp-9, frm-3, gar-1, gar-2, gbb-1, gbb-2, gcy-15, gcy-32, gcy-8, glc-3, glr-1, glr-3, glr-5, gnrr-4, gpa-3, gpa-7, gpcp-1, grk-2, hif-1,
ida-1, jnk-1, jph-1, K09E9.4, kcc-2, kcnl-2, kin-1, kin-2, kin-29, klu-1, klu-2, kvs-1, lad-2, lgc-38, lgc-39, lgc-4, lgc-46, lgc-56, lgc-57, lgc-58, lim-4, lin-14, lin-2, lite-1, lron-14,
M03C11.1, madd-4, marc-5, mca-3, mec-1, mec-18, mec-4, mec-7, mec-9, mgl-2, mgl-3, mod-1, nca-2, ncx-4, nhr-6, nlp-14, nmr-1, npr-16, npr-18, npr-27, npr-28, npr-3, olrn-1, pde-1, pde-3,
pde-4, pdfr-1, plc-1, ptl-1, ptp-3, qui-1, rab-3, rbf-1, rga-6, rimb-1, sad-1, saeg-1, sbt-1, scd-2, ser-2, ser-3, slo-1, slo-2, snet-1, sng-1, snn-1, snt-1, snt-3, snt-4, snt-7,
sol-1, sta-1, sulp-1, syd-1, tag-180, tax-6, tbc-16, tbc-18, tbc-8, tig-2, tmc-1, tom-1, tpa-1, trk-1, trp-1, trp-2, twk-17, twk-29, twk-39, twk-43, twnk-1, tyra-3, ubc-17, ubc-21, unc-10,
unc-103, unc-104, unc-13, unc-14, unc-16, unc-17, unc-18, unc-2, unc-25, unc-31, unc-36, unc-41, unc-43, unc-49, unc-53, unc-58, unc-64, unc-7, unc-73, unc-77, unc-79, unc-8, unc-80, unc-9, zfh-2
